Human rhinovirus A68 1B
Homo sapiens, Enrichr library Virus-Host PPI P-HIPSTer 2020

Set type: human proteins that interact, or are predicted to interact, with a virus or viral protein
Resource: http://phipster.org/

Genes (19):
- SFN (stratifin)
- BRCA1 (BRCA1 DNA repair associated)
- NPM1 (nucleophosmin 1)
- CSMD3 (CUB and Sushi multiple domains 3)
- APP (amyloid beta precursor protein)
- YWHAB (tyrosine 3-monooxygenase/tryptophan 5-monooxygenase activation protein beta)
- STAT3 (signal transducer and activator of transcription 3)
- GRB2 (growth factor receptor bound protein 2)
- CD55 (CD55 molecule (Cromer blood group))
- YWHAG (tyrosine 3-monooxygenase/tryptophan 5-monooxygenase activation protein gamma)
- YWHAQ (tyrosine 3-monooxygenase/tryptophan 5-monooxygenase activation protein theta)
- CD46 (CD46 molecule)
- CSNK2A1 (casein kinase 2 alpha 1)
- YWHAH (tyrosine 3-monooxygenase/tryptophan 5-monooxygenase activation protein eta)
- STAT1 (signal transducer and activator of transcription 1)
- FN1 (fibronectin 1)
- YWHAE (tyrosine 3-monooxygenase/tryptophan 5-monooxygenase activation protein epsilon)
- SRC (SRC proto-oncogene, non-receptor tyrosine kinase)
- YWHAZ (tyrosine 3-monooxygenase/tryptophan 5-monooxygenase activation protein zeta)
